# PROMAZINE HYDROCHLORIDE

Organism: Homo sapiens
Source: Harmonizome dataset DGIdb Drug Targets 2026
Set type: drug
Association: protein-drug associations by data aggregation and curation
Measurement: association by data aggregation

Genes (8):
- GFER (growth factor, augmenter of liver regeneration)
- DRD4 (dopamine receptor D4)
- DRD3 (dopamine receptor D3)
- HTR2A (5-hydroxytryptamine receptor 2A)
- DRD2 (dopamine receptor D2)
- KCNH2 (potassium voltage-gated channel subfamily H member 2)
- EHMT2 (euchromatic histone lysine methyltransferase 2)
- AR (androgen receptor)

Link: https://dgidb.org/results?searchType=drug&searchTerms=PROMAZINE HYDROCHLORIDE
